Organism: Saccharomyces cerevisiae S288C
Source: Gene Ontology annotations
Aspect: molecular function
Evidence codes: IMP mutant phenotype

Genes annotated directly (2):
- ITR2: enables, IMP PMID:2040626
- ITR1: enables, IMP PMID:2040626

Further genes annotated to more specific terms (2):
CIN10, YFL040W

GO term: myo-inositol transmembrane transporter activity
Enables the transfer of myo-inositol from one side of a membrane to the other. Myo-inositol is 1,2,3,4,5/4,6-cyclohexanehexol, a growth factor for animals and microorganisms.
Identifier: GO:0005365
Synonyms: vitamin Bh transporter activity
Parent terms: is a polyol transmembrane transporter activity
Child terms with annotated genes: myo-inositol:proton symporter activity (4)
